hsa-miR-125b
Homo sapiens, miRecords validated targets

Validated targets (63):
- ADAMTS1 (ADAM metallopeptidase with thrombospondin type 1 motif 1): PMID 18056640
- ANAPC16 (anaphase promoting complex subunit 16): PMID 18056640
- B3GALT4 (beta-1,3-galactosyltransferase 4): PMID 18056640
- BAK1 (BCL2 antagonist/killer 1): PMID 18056640; PMID 21935352
- BBC3 (BCL2 binding component 3): PMID 21935352
- BMF (Bcl2 modifying factor): PMID 19471102
- BMPR1B (bone morphogenetic protein receptor type 1B): PMID 19738052
- CASP6 (caspase 6): PMID 18056640
- CASP7 (caspase 7): PMID 18056640
- CBLN2 (cerebellin 2 precursor): PMID 18056640
- CBX7 (chromobox 7): PMID 18056640
- CDC25A (cell division cycle 25A): PMID 19948152
- CDC25C (cell division cycle 25C): PMID 21935352
- CDK6 (cyclin dependent kinase 6): PMID 19948152
- CDKN2A (cyclin dependent kinase inhibitor 2A): PMID 20347935
- CEBPG (CCAAT enhancer binding protein gamma): PMID 18056640
- CLU (clusterin): PMID 18056640
- CYP1A1 (cytochrome P450 family 1 subfamily A member 1): PMID 18056640
- DICER1 (dicer 1, ribonuclease III): PMID 20194440
- DIO3 (iodothyronine deiodinase 3): PMID 18056640
- E2F3 (E2F transcription factor 3): PMID 20549700
- EIF4EBP1 (eukaryotic translation initiation factor 4E binding protein 1): PMID 22071331
- ELAVL1 (ELAV like RNA binding protein 1): PMID 19875930
- ERBB2 (erb-b2 receptor tyrosine kinase 2): PMID 17110380
- ERBB3 (erb-b2 receptor tyrosine kinase 3): PMID 17110380
- FLJ41484: PMID 18056640
- GPR160 (G protein-coupled receptor 160): PMID 18056640
- H3-3B (H3.3 histone B): PMID 18056640
- H4C1 (H4 clustered histone 1): PMID 18056640
- HOMER2 (homer scaffold protein 2): PMID 18056640
- ID1 (inhibitor of DNA binding 1): PMID 18056640
- ID2 (inhibitor of DNA binding 2): PMID 18056640
- ID3 (inhibitor of DNA binding 3): PMID 18056640
- IGFBP3 (insulin like growth factor binding protein 3): PMID 18056640
- IL1RN (interleukin 1 receptor antagonist): PMID 18056640
- JARID2 (jumonji and AT-rich interaction domain containing 2): PMID 18056640
- KRT126P (keratin 126, pseudogene): PMID 19998415
- LIN28A (lin-28 RNA binding posttranscriptional regulator A): PMID 18230348, 16495412, 16227573
- LOC92270: PMID 18056640
- MAN1A1 (mannosidase alpha class 1A member 1): PMID 18056640
- NTRK3 (neurotrophic receptor tyrosine kinase 3): PMID 17483472
- PCDHB10 (protocadherin beta 10): PMID 18056640
- PERP (p53 apoptosis effector related to PMP22): PMID 18056640
- PIGR (polymeric immunoglobulin receptor): PMID 18056640
- PPP1CA (protein phosphatase 1 catalytic subunit alpha): PMID 21935352
- PPP2CA (protein phosphatase 2 catalytic subunit alpha): PMID 21935352
- PRKRA (protein activator of interferon induced protein kinase EIF2AK2): PMID 21935352
- RBM8A (RNA binding motif protein 8A): PMID 18056640
- SGPL1 (sphingosine-1-phosphate lyase 1): PMID 18056640
- SMO (smoothened, frizzled class receptor): PMID 18756266
- ST18 (ST18 C2H2C-type zinc finger transcription factor): PMID 20194440
- TAFA1 (TAFA chemokine like family member 1): PMID 18056640
- TDG (thymine DNA glycosylase): PMID 21935352
- TENM2 (teneurin transmembrane protein 2): PMID 18056640
- TP53 (tumor protein p53): PMID 21935352
- TP53INP1 (tumor protein p53 inducible nuclear protein 1): PMID 21935352
- TSPAN8 (tetraspanin 8): PMID 18056640
- UBE2I (ubiquitin conjugating enzyme E2 I): PMID 18056640
- UGT2B15 (UDP glucuronosyltransferase family 2 member B15): PMID 18056640
- UGT2B17 (UDP glucuronosyltransferase family 2 member B17): PMID 18056640
- UGT2B28 (UDP glucuronosyltransferase family 2 member B28): PMID 18056640
- Zac1: PMID 21935352
- Œ∫B-Ras2: PMID 20351193
